Organism: Homo sapiens
Source: Harmonizome dataset GO Biological Process Annotations 2015
Set type: biological process

Genes (28):
- CYP26A1 (cytochrome P450 family 26 subfamily A member 1)
- SHH (sonic hedgehog signaling molecule)
- HAND2 (heart and neural crest derivatives expressed 2)
- WNT7A (Wnt family member 7A)
- MSI2 (musashi RNA binding protein 2)
- NOTCH1 (notch receptor 1)
- TFAP2A (transcription factor AP-2 alpha)
- FOXC1 (forkhead box C1)
- NRG1 (neuregulin 1)
- RDH10 (retinol dehydrogenase 10)
- JAG1 (jagged canonical Notch ligand 1)
- HES1 (hes family bHLH transcription factor 1)
- DICER1 (dicer 1, ribonuclease III)
- SOX11 (SRY-box transcription factor 11)
- BMPR1A (bone morphogenetic protein receptor type 1A)
- ALX1 (ALX homeobox 1)
- EDNRA (endothelin receptor type A)
- FOXC2 (forkhead box C2)
- SOX9 (SRY-box transcription factor 9)
- SNAI2 (snail family transcriptional repressor 2)
- ALDH1A2 (aldehyde dehydrogenase 1 family member A2)
- EDN1 (endothelin 1)
- CYP26C1 (cytochrome P450 family 26 subfamily C member 1)
- BCL2 (BCL2 apoptosis regulator)
- SETD2 (SET domain containing 2, histone lysine methyltransferase)
- HEYL (hes related family bHLH transcription factor with YRPW motif like)
- HEY2 (hes related family bHLH transcription factor with YRPW motif 2)
- PTPRC (protein tyrosine phosphatase receptor type C)

Gene set: stem cell development
The process whose specific outcome is the progression of the stem cell over time, from its formation to the mature structure. Cell development does not include the steps involved in committing a cell to its specific fate. (Gene Ontology, GO_0048864)
Link: http://amigo.geneontology.org/amigo/term/GO:0048864
